GO term: protein targeting to Golgi apparatus
Species: Macaca mulatta
Database: Gene Ontology annotations
Description: The process of targeting specific proteins to the Golgi apparatus. Usually requires an organelle-specific protein sequence motif or a protein modification (for example a palmitoylation).
Identifier: GO:0140450
Parent terms: is a protein targeting; is a establishment of protein localization to organelle
Aspect: biological process
Evidence codes: IEA electronic annotation

Genes annotated directly (3):
- GOLPH3 (golgi phosphoprotein 3): involved in, IEA
- GOLPH3L (golgi phosphoprotein 3 like): involved in, IEA
- ZDHHC15 (zinc finger DHHC-type palmitoyltransferase 15): involved in, IEA
